GO term: regulation of mitotic spindle assembly
Species: Sus scrofa
Database: Gene Ontology annotations
Description: Any process that modulates the frequency, rate or extent of mitotic spindle assembly.
Identifier: GO:1901673
Synonyms: regulation of spindle assembly involved in mitosis
Parent terms: is a regulation of mitotic spindle organization; is a regulation of spindle assembly
Regulates: regulates mitotic spindle assembly
Aspect: biological process
Evidence codes: IBA biological aspect of ancestor; IEA electronic annotation; ISS sequence or structural similarity

Genes annotated directly (6):
- CCSAP (centriole, cilia and spindle associated protein): involved in, IBA; IEA
- HSPA1A (heat shock protein family A (Hsp70) member 1A): involved in, ISS
- HSPA1B (heat shock protein family A (Hsp70) member 1B): involved in, ISS
- RCC1 (regulator of chromosome condensation 1): involved in, IBA
- RPGR (retinitis pigmentosa GTPase regulator): involved in, IBA
- TPR (translocated promoter region, nuclear basket protein): involved in, IBA

Genes annotated directly: involved in, IEA (11):
CHMP2A CHMP1A LOC102165761 CEP97 CHMP5 CHMP6 VPS4B CHMP2B DRG1 CHMP4A PLK1
